Compound: SJ000032159
Species: Homo sapiens
Database: DGIdb

Targets (4):
- BAZ2B (bromodomain adjacent to zinc finger domain 2B): DTC
- HSP90AA1 (heat shock protein 90 alpha family class A member 1): DTC
- NFE2L2 (NFE2 like bZIP transcription factor 2): DTC
- RAPGEF4 (Rap guanine nucleotide exchange factor 4): DTC
